GO term: dendritic knob
Species: Mus musculus
Database: Gene Ontology annotations
Description: The terminal swelling of an apical dendrite of a ciliated olfactory receptor neuron. Each knob gives rise to 5 to 20 long delicate nonmotile cilia, which extend into the mucus covering the sensory epithelium.
Identifier: GO:0098788
Synonyms: apical dendritic knob
Parent terms: is a dendrite terminus
Aspect: cellular component
Evidence codes: IDA direct assay; ISO sequence orthology

Genes annotated directly (3):
- Omp (olfactory marker protein): located in, ISO
- Trpc2 (transient receptor potential cation channel, subfamily C, member 2): located in, IDA PMID:34186026
- Adcy3 (adenylate cyclase 3): located in, ISO
